# Anaplastic carcinoma

Organism: Homo sapiens
Source: DisGeNET, all sources
Class: Neoplastic Process

Score 0.3 or more (163):
TP53, FN1, CSF3, TSHR, EGFR, FHIT, EPCAM, MET, PTEN, RBP1, STAT3, TP63, ACTB, ACTG1, ACTN4, ADCY5, ALCAM, ANXA1, ANXA4, AQP1, RHOA, ATP7B, CCND1, BCL2, BCL2L1,
BRCA1, CAPZB, KYAT1, CCNH, SCARB1, CDC42, CDH1, CDK4, CDS1, CNN3, COL5A1, CSF2, CSN2, CSN3, SLC25A10, DBI, DES, DNMT1, DNMT3B, DUSP6, TYMP, S1PR1, EEF1A1, EIF5A, ENO1,
EPHX1, ESR1, ESR2, FABP4, ACSL1, EFEMP1, GATA3, GATM, GGT1, GNAI2, GSS, GSTP1, GSTT1, HBA1, HIF1A, HNRNPA1, HRAS, ID3, ID4, IL6ST, INSIG1, KRAS, KRT5, STMN1, LGALS7,
LPL, MDH2, KITLG, MGP, MIF, MT-CO1, MYC, NDN, OXT, PEBP1, FURIN, PDGFA, PGAM1, PGR, ABCB1, PHB1, PIK3R1, PKM, PLAUR, PPARA, PRLR, PSMA4, PSME1, PTBP1, PTGS1,
PTGS2, PTN, RAN, RASA1, RASGRF2, RB1, RBP4, RCN1, RPL3, RPL6, RPS14, S100A6, SCD, SELENOP, SRSF2, SGK1, SLC12A2, SNCG, SNRPD3, SOD2, SOX9, STAT5A, PRDX2, TF, TGFB1,
TGFBR2, THRSP, TKT, TLE4, TLR4, TPM3, TRPS1, UBE2I, UCP2, VHL, EZR, XDH, YWHAZ, CASK, VAMP8, URI1, LIN7A, TSC22D1, MPZL1, TP53I3, GDA, MRC2, BASP1, MERTK, SPINT2,
PLK2, CORO1A, PADI4, LY96, NSMF, G0S2, ANGPTL4, LSR, ACKR3, KRT71, TMEM37, TUBB2B, GLYCAM1

Score 0.1 to 0.3 (2):
H3-3B, ATP5IF1

Score below 0.1, mostly text-mined (67):
BRAF, RET, PAX8, TG, NKX2-1, TTF1, LGALS3, PPARG, PTCH1, TMSB10, ALK, ASAH1, BNIP3, CAT, CD1D, ADGRE5, CTNNB1, DPP4, LPAR1, ENO2, ERBB2, ETS1, F9, FGF2, GPC3,
GPLD1, TNC, MME, MMP1, MSN, NME1, TAS2R38, RPE65, S100A4, SHMT1, SLC5A5, SPARC, SRF, SSTR1, SSTR4, SYP, ZEB1, TERT, TIE1, UVRAG, VIM, SCLC1, CCDC6, NCOA4, FOSL1,
PTCH2, TNFSF10, ALDH1A2, RAPGEF3, CKAP4, UBE2C, NUPR1, B3GAT1, ADGRE2, STOML2, SYTL2, MAP1LC3B, MRO, MAP1LC3A, RDH10, SLC5A8, DLEU7

UMLS: C0205696
